Organism: Homo sapiens
Source: Rat Genome Database disease ontology annotations
Evidence codes: IAGP association of genotype and phenotype; IDA direct assay; ISO sequence orthology

Genes annotated directly (13):
- ACE2 (angiotensin converting enzyme 2): susceptibility, IAGP PMID:20117248
- AQP4 (aquaporin 4): disease progression, ISO PMID:21904632
- CAST (calpastatin): ISO PMID:16236382
- CD36 (CD36 molecule (CD36 blood group)): ISO PMID:17367535
- CLEC12A (C-type lectin domain family 12 member A): ameliorates, ISO PMID:31269448
- IL33 (interleukin 33): ISO PMID:25682948 | treatment, ISO PMID:25659095
- IL33R (interleukin 33 receptor): treatment, ISO PMID:25682948
- JAK3 (Janus kinase 3): ISO PMID:22363534
- LTA (lymphotoxin alpha): ISO PMID:12021316
- NRG1 (neuregulin 1): ISO PMID:29636063 | treatment, IDA PMID:24433482
- PIK3CG (phosphatidylinositol-4,5-bisphosphate 3-kinase catalytic subunit gamma): ISO PMID:25775137
- PRKAA2 (protein kinase AMP-activated catalytic subunit alpha 2): ISO PMID:29107705
- TNFRSF1B (TNF receptor superfamily member 1B): ISO PMID:12228317

Disease: cerebral malaria
A malaria that involves neurologic damage resulting from blockage of the blood vessels, caused due to the infection of the red blood cells by Plasmodium species.
Identifier: DOID:14069
Synonyms: malarial encephalitis; Malaria Meningitis
Parent terms: is a malaria; is a Central Nervous System Protozoal Infections
